Organism: Homo sapiens
Source: DGIdb

Targets (7):
- PLK1 (polo like kinase 1): DTC
- POLI (DNA polymerase iota): DTC
- CBX1 (chromobox 1): DTC
- WRN (WRN RecQ like helicase): DTC
- KDM4A (lysine demethylase 4A): DTC
- POLH (DNA polymerase eta): DTC
- VDR (vitamin D receptor): DTC

Compound: NSC-7387
